Organism: Candida parapsilosis CDC317
Source: Gene Ontology annotations
Aspect: molecular function
Evidence codes: IEA electronic annotation

Genes annotated directly: enables, IEA (4):
CPAR2_102820, CPAR2_503130, HAT1, SNF2

GO term: histone binding
Binding to a histone, any of a group of water-soluble proteins found in association with the DNA of eukaryotic or archaeal chromosomes. They are involved in the condensation and coiling of chromosomes during cell division and have also been implicated in gene regulation and DNA replication. They may be chemically modified (methylated, acetlyated and others) to regulate gene transcription.
Identifier: GO:0042393
Parent terms: is a protein binding
